Organism: Nakaseomyces glabratus CBS 138
Source: Gene Ontology annotations
Aspect: biological process
Evidence codes: IEA electronic annotation

Genes annotated directly (2):
- CAGL0H01265g: acts upstream of or within, IEA
- CAGL0L07150g: acts upstream of or within, IEA

GO term: SRP-dependent cotranslational protein targeting to membrane
The targeting of proteins to a membrane that occurs during translation and is dependent upon two key components, the signal-recognition particle (SRP) and the SRP receptor. SRP is a cytosolic particle that transiently binds to the endoplasmic reticulum (ER) signal sequence in a nascent protein, to the large ribosomal unit, and to the SRP receptor in the ER membrane.
Identifier: GO:0006614
Synonyms: SRP-dependent cotranslational membrane targeting; SRP-dependent cotranslational protein-membrane targeting
Parent terms: is a cotranslational protein targeting to membrane; is a protein targeting to ER
